# T67-Small-Intestine Female 8W

Organism: Rattus norvegicus
Source: Enrichr library MoTrPAC 2023
Set type: genes responding to endurance training in rat tissues
Resource: https://motrpac-data.org/

Up-regulated or higher (5):
AABR07016428.1, AABR07065651.8, Dr1, LOC108348096, Tnf

Down-regulated or lower (6):
AABR07039446.1, Cda, Clps, Pnliprp1, Prss3b, Rnase1
